Organism: Homo sapiens
Source: miEAA, GO Annotations indirect mature

microRNAs (63):
hsa-miR-4722-5p, hsa-miR-7703, hsa-miR-1-3p, hsa-miR-6089, hsa-miR-4758-3p, hsa-miR-4662b, hsa-miR-4494, hsa-miR-4793-3p, hsa-miR-4477b, hsa-miR-6860, hsa-miR-6872-3p, hsa-miR-552-3p, hsa-miR-4699-5p, hsa-miR-196a-3p, hsa-miR-874-5p, hsa-miR-455-3p, hsa-miR-939-3p, hsa-miR-331-3p, hsa-miR-363-3p, hsa-miR-661, hsa-miR-6516-5p, hsa-miR-612, hsa-miR-92b-3p, hsa-let-7g-3p, hsa-miR-6720-5p,
hsa-miR-7162-3p, hsa-miR-6807-5p, hsa-miR-4649-3p, hsa-let-7a-2-3p, hsa-miR-4647, hsa-miR-4771, hsa-miR-4735-3p, hsa-miR-4463, hsa-miR-26b-5p, hsa-miR-500a-3p, hsa-miR-92a-3p, hsa-miR-301a-3p, hsa-miR-6512-3p, hsa-miR-505-5p, hsa-miR-5008-5p, hsa-miR-18a-5p, hsa-miR-5189-5p, hsa-miR-3675-5p, hsa-miR-508-5p, hsa-miR-3200-5p, hsa-miR-32-5p, hsa-miR-4426, hsa-miR-943, hsa-miR-1286, hsa-miR-873-5p,
hsa-miR-25-3p, hsa-miR-6499-3p, hsa-miR-18b-5p, hsa-miR-766-3p, hsa-miR-367-3p, hsa-miR-186-5p, hsa-miR-1285-3p, hsa-miR-767-5p, hsa-miR-34a-5p, hsa-miR-486-3p, hsa-miR-3200-3p, hsa-miR-7856-5p, hsa-miR-3187-5p

microRNA set: aspartate carbamoyltransferase activity (GO:0004070)
